# PMC6570482-elife-46339-supp1.xlsx-a Up In Wt Highly infected-Gene

Organism: Homo sapiens
Source: Enrichr library Rummagene signatures
Set type: gene sets mined from supplementary tables of open-access papers
Resource: https://rummagene.com/

Labelled up (15):
MSX1, ADAMTS1, MT-CO3, NOP56, GATA6, GTF2F1, NEFM, BRD2, MT-CO1, H2AX, RBBP6, SRGAP1, PCSK5, CCNL1, FUS

Study: PMC6570482
